Organism: Homo sapiens
Source: ChEA3 tissue library, colon
Content: genes co-expressed with the factor in samples of this tissue

Co-expressed genes (300):
CHRNB2, POU3F2, KRT6A, H2BC14, SOX2, RP5-1059H15.1, CALML3, PCDHA3, PRDM13, LHX1, H4C14, SYT4, HES6, SP9, SCGB1D2, DLX5, XKR7, NXF2, AQP4, NXF2B, H3C15, H3C14, OBP2B, FSTL5, H3C13,
H2AC16, FZD10, AC012512.1, TENT5D, CPLX2, H2AC14, KCNH8, MYT1, CPSF4L, H2AC18, DLGAP1, H2BC10, RP11-627D16.2, H3C11, AC023347.2, ZIC1, H2BC21, ADAMTS18, NKD1, RAP2A, TOP2A, H3C12, MAPK8IP1, GUSBP4, LHFPL1,
DLL3, H2AC20, H2AC21, AL589743.1, DUXAP8, RP11-432M8.21, IQCH, SLC2A12, SCG3, AC119403.1, H2AC15, MYL6BP1, KREMEN1, OBP2A, RPL37A, SYP, DRD2, INHBB, CA8, H1-9P, CADPS2, H3C1, H2BC9, RP11-432M8.19, RGS8,
PCDHB3, TUBB2B, CYCSP6, H2BC26, H2BC17, ZNF608, H2AC17, GMCL1P2, SOX14, RP11-307N16.6, BSN, RP1-81D8.4, RP11-1415C14.4, H2BC6, POGK, MAP2, SNCAIP, H3C7, CTNNA2, NUF2, IRX3, H2AC4, CBY2, CAMKV, H4C11,
CTD-2104P17.1, H3C10, RP11-315O8.1, H1-3, DNMT3B, WDR72, MTUS2, SLIT1, CRMP1, DIPK1B, NME1P1, ZFTA, SKOR1, H2BC13, SMIM10L2A, SEPTIN3, DUXAP9, FGF11, HOXC10, CSRNP3, ACP4, TNFRSF19, H1-5, RIOX1, TAGLN3,
RP11-98J23.2, NAB1, NSG2, SLC17A6, MLLT11, ANKRD6, HTR2C, SERGEF, NBEAP3, CILK1, PERP, RP1-152L7.5, HORMAD1, MSANTD3-TMEFF1, SERF1AP1, NES, POU4F1, RFX4, MSX2, LAMP5, GNG4, FGF20, VSNL1, SKP2, RPL7A,
TCP10L, RHBDL3, H4C13, SALL2, IBSP, SPAG5, ACBD6, H2BC12, AC093724.2, ZNF322, MEX3A, H4C1, BEX5, FZD1, C1QTNF3-AMACR, RCOR2, KIF1A, TUBA1A, CNIH2, BMS1P22, NKAIN1, FNDC5, FAM181A, DNAH9, PLPPR3,
ADGRA1, FOXI1, TET1, IGDCC3, MASTL, CCSAP, SCRT1, TMSB15A, AC074290.1, ATP6V0A4, GABRA3, IGFL1, SPANXC, CERS1, NUP205, MYL6B, H3C4, APC2, CHRNA4, NEUROD4, INA, DPYSL4, KLHDC8A, RPL7AP28, SCRT2,
NEFL, MTMR12, GDF3, PHF21B, KCNJ9, BARD1, TARS1, SOX3, EEF1G, CRABP1, GSX1, NCAN, TUBBP5, H2BC8, CELF3, DACT1, CACNG7, HMGN1P16, PCBP4, LRRC37A6P, ID4, H3C2, CNTN1, FGFBP3, SRPK2,
ACTL6B, KIF3C, VSTM2L, GDAP1L1, GPC2, RP11-423H2.1, ZNF174, FAM187A, NHLH1, SPSB4, NKAIN4, SCG2, CELSR2, DCX, CDK1, TRAPPC13P1, HRH3, DPYSL5, H4C4, FIGNL2, SEMA5B, NEUROG1, SORCS3, TENM3, MORC1,
IRX1, ALG10, RARB, H2AC13, OBI1, GNG3, INSM1, RP11-216N14.5, PIR, NCAM1, H2BC1, ABCB6, PAX6, TTYH1, DCLRE1A, BTBD17, MAGEL2, HES5, MEGF10, ELAVL3, TMEM151B, POU3F3, OR2C3, FGF19, SLC32A1,
LINC03124, ZNF629, H1-4, ST7, EFNB3, IGFBPL1, KIAA1191, LIN7A, PARG, UCK2, AKR1C7P, STMN4, PELI3, IGF2BP1, FAM184A, ZRANB1, FAM131B, H2AC7, FBXW11, NUP155, LA16C-60H5.7, H4C2, RP11-293G6__B.8, H2BC5, CNTN2

Transcription factor: MYCN (MYCN proto-oncogene, bHLH transcription factor)
